Organism: Homo sapiens
Source: Gene Ontology annotations
Aspect: biological process
Evidence codes: IDA direct assay; IMP mutant phenotype

Genes annotated directly (3):
- DCTD (dCMP deaminase): involved in, IMP PMID:33833118
- DNPH1 (2'-deoxynucleoside 5'-phosphate N-hydrolase 1): involved in, IMP PMID:33833118
- QNG1 (Q-nucleotide N-glycosylase 1): involved in, IDA PMID:36610787

Further genes annotated to more specific terms (6):
ADK, HPRT1, PGM2, PRTFDC1, TK2, UCKL1

GO term: nucleoside salvage
Any process which produces a nucleotide, a nucleobase linked to either beta-D-ribofuranose (ribonucleoside) or 2-deoxy-beta-D-ribofuranose (a deoxyribonucleotide), from derivatives of it without de novo synthesis.
Identifier: GO:0043174
Parent terms: is a nucleoside biosynthetic process; is a metabolic compound salvage
Child terms with annotated genes: purine ribonucleoside salvage (4); pyrimidine nucleoside salvage (2)
